RFX8 (regulatory factor X8)
Homo sapiens, ChEA3 tissue library, cervix

Content: genes co-expressed with the factor in samples of this tissue

Co-expressed genes (300):
ANGPTL2, PDGFRA, PCDHB3, FAM162B, PCDHA3, WNT2, PRRX1, SLC40A1, CXCL12, GPC6, VAT1L, C1S, CPXM1, FAM20A, DCN, MAP1A, PCDHA7, C1R, MXRA8, RP11-798K23.5, SERPINF1, HOXD12, WT1, LL0XNC01-240C2.1, SPHKAP,
PCDHGB4, TMOD1, MAGEH1, CYBRD1, PCDHGB7, SMPDL3A, POMC, MMP2, COL24A1, CEMIP, PAM, SNX9, ITM2B, CTSO, NIPAL2, PTGDR, HOXD13, MAN1A1, GTF2IP4, SLC2A10, TBC1D3E, COL1A2, HEPH, PGM5P4, RNF144A,
TCEAL2, SERINC1, PLPP4, UBE2D3P3, SPON2, H2BW2, RAB23, PCDHA6, MASP1, KCND2, METTL24, ADAM33, PWWP3B, STON1, PCDHGA11, PCDHB5, ZNF454, ANPEP, CNRIP1, HFM1, RP11-703I16.3, HSPB6, EMILIN1, CD248, TPST1,
CNTNAP3P1, FGF7, PAMR1, SELENOP, RET, LOC100421166, COL14A1, CLDN23, RBMXP4, RND3, WBP1L, NDN, OLFML3, ABCA6, LRRC66, BRINP1, FAM131B, XPNPEP2, PCDHGA12, MAPK10, MTCL3, FMOD, LUM, RP11-578F21.10, CDO1,
PCDHGB2, SFRP1, NLGN1, CTSK, PTGFR, NR0B1, KCNK2, SNAP91, DIRC1, BCL2L10, PROS1, FNDC4, C8orf48, MAGED4, HGF, DCAF12L2, SERPING1, TCEAL7, EFEMP2, CAPN6, SALL1, LRCH2, DOK5, LPAR1, TMEM200A,
PCDHGA4, CLMP, ATP5PBP5, GAS2, MAGED4B, PCDHGA3, MAP6, PCDHGA2, RAB9B, RP11-137N23.1, RSPO1, TIMP2, S1PR1, RP5-981L23.2, MICU3, SOBP, DEPP1, ABCA8, CNTN4, FAP, GNG8, ZEB1, OLFML2B, WIPI1, PURG,
CCDC71L, ZNF502, CCDC178, C14orf132, ISLR, CCNG2, RBM24, KANK2, FBLN1, CORO2B, FAM114A1, TMEM132D, CALD1, C1QTNF5, TMEM204, COL6A3, MIMS2, GPRASP2, PF4V1, TMEM35A, PCDHA8, LTBP1, SCPEP1, GNA14, RASL12,
GSTA4, PLAAT5, PDZRN3, SGCB, CRHR1, SERP2, SGIP1, WWTR1, AEBP1, CDH13, MDK, CCDC184, GPNMB, TMSB15A, MDFIC, LRFN5, DIXDC1, CTHRC1, PBXIP1, SRPX2, CDH11, PCDHB7, PENK, APPL2, ACSS3,
PCDHA2, AKAP19, AC026369.1, TGFB2, XG, CLIP3, ARMCX1, PRXL2A, AMOT, HSD17B14, GSC, LRRN4CL, SYNDIG1, MFGE8, PCDHGB3, THBS2, SLC7A8, TWIST1, PKIG, TMEM150C, COL6A2, TSPYL5, PDPN, BEX4, PTN,
BEND6, USP9YP21, NPR2, PKD2, TMEM252, TCAF1, TMEFF1, TMEM215, RP13-565O16.2, EPS8, TENM4, ZMAT4, ST6GALNAC5, TMX4, LRRN1, HYDIN2, PCDHB4, GTF2A1L, PTGES3P1, NEFM, SCARB2, RXFP1, CLIC4, ZNF521, MAP3K5,
EDA2R, MMP14, ADAMTS7, KIDINS220, DPP4, ADAMTS5, LAYN, MAF, SLC2A12, SLC26A10P, SOX4, AGTR1, GPR88, EBF3, FRZB, DBX2, HOXA13, PRKAR1A, ABCA9, PDGFD, PCDH18, SEMA3C, CTD-3018O17.5, ZNF606, RHOQ,
ZC2HC1A, CLDN11, MGP, CATSPERT, TPT1, TMEM196, ZDHHC2, STMN2, NFATC4, COL6A1, HPSE2, THY1, EVC2, PLPP1, ADD3, PALLD, RNF11, NAP1L3, PNMA8B, EMILIN2, KIF3C, C19orf18, ASTN1, MFAP4, LRRC17
